GO term: UDP-glucose:glycoprotein glucosyltransferase activity
Species: Danio rerio
Database: Gene Ontology annotations
Description: Catalysis of the addition of UDP-glucose on to asparagine-linked (N-linked) oligosaccharides of the form Man7-9GlcNAc2 on incorrectly folded glycoproteins.
Identifier: GO:0003980
Synonyms: UGGT activity
Parent terms: is a UDP-glucosyltransferase activity
Aspect: molecular function
Evidence codes: IBA biological aspect of ancestor; IEA electronic annotation

Genes annotated directly (2):
- uggt1 (UDP-glucose glycoprotein glucosyltransferase 1): enables, IEA; IBA
- uggt2 (UDP-glucose glycoprotein glucosyltransferase 2): enables, IEA
